GO term: negative regulation of viral process
Species: Mus musculus
Database: Gene Ontology annotations
Description: Any process that stops, prevents, or reduces the frequency, rate or extent of a multi-organism process in which a virus is a participant.
Identifier: GO:0048525
Parent terms: is a negative regulation of biological process; is a regulation of viral process
Regulates: negatively regulates viral process
Child terms with annotated genes: negative regulation of viral transcription (17); negative regulation by host of viral glycoprotein metabolic process (2); negative regulation of viral genome replication (50); negative regulation by virus of viral protein levels in host cell (2); negative regulation of viral life cycle (5); negative regulation of fusion of virus membrane with host plasma membrane (1); negative regulation of viral translation (1)
Aspect: biological process
Evidence codes: IDA direct assay; IEA electronic annotation; IMP mutant phenotype; ISO sequence orthology

Genes annotated directly (5):
- Apcs (amyloid P component, serum): involved in, IEA; ISO
- Crebbp (CREB binding protein): involved in, IMP PMID:11583620
- Ltf (lactotransferrin): involved in, ISO
- Mbl2 (mannose-binding lectin (protein C) 2): involved in, IEA; ISO
- Oas1a (2'-5' oligoadenylate synthetase 1A): acts upstream of or within, IDA PMID:2171206

Further genes annotated to more specific terms (71):
Adar, Aicda, Apobec3, Ark2n, Banf1, Bst2, Ccl5, Ch25h, Csnk2b, Csprs, Eif2ak2, Fam111a, Hexim1, Hmga2, Ifi207, Ifih1, Ifit1, Ifitm1, Ifitm2, Ifitm3, Ifitm6, Ifitm7, Ifnb1, Ifnl3, Ilf3,
Inpp5k, Isg15, Isg20, Larp7, Mavs, Mid2, N4bp1, Oas1c, Oas1d, Oas1e, Oas1f, Oas1h, Oas2, Oas3, Oasl1, Oasl2, Plscr1, Ppia, Prox1, Ptx3, Rnasel, Rsad2, Setdb1, Shfl, Slpi,
Sp100, Srpk1, Srpk2, Stat1, Tnf, Trim11, Trim13, Trim14, Trim15, Trim21, Trim27, Trim28, Trim31, Trim32, Trim6, Trim62, Vapb, Zc3hav1, Zfp36, Zfp809, Znfx1
